Organism: Homo sapiens
Source: Harmonizome dataset PFOCR Pathway Figure Associations 2024
Set type: pathway
Association: protein-pathway associations extracted from figures in published literature
Measurement: association by literature curation

Genes (10):
- ACACA (acetyl-CoA carboxylase alpha)
- MVK (mevalonate kinase)
- FAS (Fas cell surface death receptor)
- PMVK (phosphomevalonate kinase)
- LSS (lanosterol synthase)
- GPAM (glycerol-3-phosphate acyltransferase, mitochondrial)
- POR (cytochrome p450 oxidoreductase)
- SREBF1 (sterol regulatory element binding transcription factor 1)
- ACY1 (aminoacylase 1)
- SQLE (squalene epoxidase)

Set: PMC3023199__F4
Dysregulated expression of fatty acid and cholesterol synthesis genes in liver is reversed by PPARG ligand treatments (Pathway Figure Optical Character Recognition, )
Study: PMC3023199
Link: https://pfocr.wikipathways.org/figures/PMC3023199__F4.html
